Organism: Homo sapiens
Source: Orphanet rare diseases and associated genes

Associated genes (1):
- CTNNB1 (catenin beta 1): candidate gene tested, (not yet assessed) PMID:28551672

Disease: Microcystic stromal tumor
A rare benign ovarian stromal tumor characterized by a stromal neoplasm with variable microcystic morphology, low mitotic activity, and diffuse nuclear beta-catenin and cyclin D1 immunoreactivity, while inhibin and calretinin are not expressed. Patients most commonly present with symptoms of a unilateral pelvic mass. Hormonal manifestations are usually absent. The tumor may be associated with familial adenomatous polyposis.
Identifier: ORPHA:569248
Parent terms: is a Rare benign ovarian tumor
